# ABalaaapar

Organism: Caenorhabditis elegans
Source: WormBase anatomy annotations

embryonic cell

Genes expressed here (3):
- egl-18 (Putative transcription factor egl-18): WBPaper00004833
- elt-6 (Transcription factor elt-6): WBPaper00004833
- hcp-3 (Histone H3-like centromeric protein hcp-3): uncertain, WBPaper00005281

Identifier: WBbt:0006248
Parent terms: is a embryonic cell
